peptidyl-proline 4-dioxygenase activity
Sus scrofa, Gene Ontology annotations

Catalysis of the reaction: peptidyl L-proline + 2-oxoglutarate + O2 = peptidyl trans-4-hydroxy-L-proline + succinate + CO2.

Identifier: GO:0031545
Parent terms: is a peptidyl-proline dioxygenase activity
Child terms with annotated genes: procollagen-proline 4-dioxygenase activity (4); hypoxia-inducible factor-proline dioxygenase activity (4)
Aspect: molecular function
Evidence codes: IBA biological aspect of ancestor; IEA electronic annotation

Genes annotated directly (2):
- EGLN1 (egl-9 family hypoxia inducible factor 1): enables, IBA
- EGLN3 (egl-9 family hypoxia inducible factor 3): enables, IBA; IEA

Further genes annotated to more specific terms (6):
- P4HA3 (prolyl 4-hydroxylase subunit alpha 3)
- P4HA2 (prolyl 4-hydroxylase subunit alpha 2)
- P4HA1 (prolyl 4-hydroxylase subunit alpha 1)
- P4HB (prolyl 4-hydroxylase subunit beta)
- P4HTM (prolyl 4-hydroxylase, transmembrane)
- RAB4B (RAB4B, member RAS oncogene family)
